# Macrophages, Salivary gland

Organism: Mus musculus
Source: singleCellBase
Tissue: Salivary gland

Markers, PMID 33305192 (1):
Adgre1

Papers: Generation of a Single-Cell RNAseq Atlas of Murine Salivary Gland Development
